Set: PMC3225231-1752-0509-5-138-S1.XLS-Early 0 05 Dn Probes Ann txt-Gene
Species: Homo sapiens
Database: Enrichr library Rummagene signatures
Study: PMC3225231
Set type: gene sets mined from supplementary tables of open-access papers
Resource: https://rummagene.com/

Labelled down (397):
SMAD3, TXNRD1, SREBF1, HCAR2, ATF7IP, CDKN2D, DNAJB1, GNS, STK38L, TNS2, PTGER4, GRAMD2B, PPL, STBD1, IL10RB, EFNA1, ERBB3, GPER1, KIAA0513, PBXIP1, CSRNP2, LSS, ZYX, ARHGAP35, CYTH2,
MEAF6, ID1, PSEN1, BCAR3, LRRN3, SH3BP4, DOK4, ACAA2, TSC22D3, GRB7, PDLIM5, ALDH3B2, VASP, BAMBI, RBMS1, TGFB2, ATP7B, ATP2A3, PAWR, RABEP2, PPM1H, REL, FRAT1, LYPD3, EPHB4,
ERBB2, ORAI3, HS1BP3, TAF9B, IFI27L1, PMEPA1, ID3, PLEKHF1, PHACTR4, TRIB3, ABCG1, NRP1, ARL4A, FFAR2, PLEKHM1, MEAK7, NACC2, RTN2, ATP9A, IFI27, BTG1, PRR15L, NRBP1, HDAC7, NUDT4,
SLC17A5, TUFT1, GATA6, SYNGR3, ABCC5, SALL2, DEPP1, PDGFC, PRKD2, SMPDL3B, PMP22, KCNJ13, AGFG2, PLEKHF2, EPHA4, DLX2, LCAT, IL1R1, ACVR1, CLDN4, CWH43, SOX13, ACOT7, BMP4, CASP6,
IRF6, CCDC28A, SLC2A6, PAQR5, TGFB3, NUAK2, STON1-GTF2A1L, ELF3, ESR1, ZDHHC7, ID4, SIDT1, ATP2B1, WNT6, FA2H, MMD, ZNF821, TBL1X, PIAS3, TTYH1, KLHL22, BRINP3, DCTN1, CYP1A1, PLEKHB1,
ENC1, RAB9A, DYRK1B, PACSIN3, RMND5B, SMAD6, PLEC, SLC2A10, MMP13, PDE4DIP, FAM13A, PBX1, ARNT2, SPATA20, KITLG, TBX3, HILPDA, EPHB3, SOCS2, BUB1B-PAK6, SERPINE1, TNFAIP1, FILIP1L, PGM3, PIK3IP1,
KCNG1, SLC31A2, NEDD4L, TOB2, LIMK2, PATZ1, TRAM2, ZNF335, RND1, NKX3-1, LIN37, DLG3, DEGS1, CALHM2, HCAR3, CACFD1, NCOA2, SEMA4C, SIK1, CBX6, MXD4, TBL1Y, UPK3BL1, ABCB1, SLC6A14,
HBP1, LYN, TFAP2A, SGMS1, GLYR1, TM4SF1, SUOX, CDKN1C, PCTP, PNRC1, NET1, JOSD1, ELF5, PIK3R3, IRF9, CACNB3, CLDN9, ATXN1, ARHGDIA, DST, MB, SSH3, RHBDF1, MARCKS, PPFIBP2,
BST2, PTPN13, CAMK2G, SELENBP1, TRAF5, PPP1R13L, NUAK1, PPP1R10, HS3ST1, STON1, SYTL2, IFIT1, LIMCH1, ELMO2, FZD2, PTPN12, RPRM, AMDHD2, PAK6, CLDN3, CLN3, DUSP5, PLD1, SATB1, TCF7L2,
WNT7B, TAF6L, RXRA, ZHX2, RBL2, VGLL4, RMND1, ANKMY2, WEE1, SAMD4A, PAX8, DUSP4, MISP, LPIN2, NOTCH3, CERS4, KHNYN, OSR2, PLPP2, CD55, ST8SIA4, FLOT2, EFNA4, CBLB, THBS1,
SPINT1, RAB35, SP1, CREB3L1, CYP1A2, PACSIN2, COBLL1, NVL, TEAD3, KCNJ8, RWDD2A, MPZL2, SSBP2, RFX5, PXN, KLF6, IFI27L2, TRAF4, GPRC5C, PRSS8, NUPR1, OSBPL10, MEX3D, SPRED2, AGTR2,
SPDEF, DRAM1, ITGB6, IGFBP5, DAPK3, GSTM4, VTCN1, HEXIM1, RND3, MAZ, HTR2C, PIK3C2B, TCAF1, ARID5B, TRIB1, MUS81, RETSAT, SOX2, GPX3, ADGRG6, CTDSP2, GRIK2, CTDSP1, SUSD6, DNAJC22,
CSNK2A2, PRKCZ, ITPKB, SRCAP, BTG2, LIMA1, FUT9, FNBP1L, TMEM131L, SERPINB1, ARHGAP29, AMIGO2, KCNJ3, VPS9D1, DDIT4, SORL1, NYNRIN, RNF43, WWTR1, BCL2L1, HOXB7, CDC42EP4, EDN1, ATP2C2, PTGER3,
ARHGAP12, ALAD, GRB14, GTF2IRD1, ASAP1, SEMA4D, NAMPT, TNFRSF11B, GM2A, CCN2, CDH3, PDP1, BLNK, MARK4, TMEM135, PTCH1, SMTN, CERK, ZNF467, P2RY6, ID2, TRPS1, ESRP1, AMACR, MKNK2,
BIK, GAS2L1, ARL4C, RERE, LGALS8, TJP2, DDB2, LMO4, KRT7, TNFRSF21, KLF5, BAK1, MYO1B, B4GALT1, RAB20, PLK2, FAM110B, TSPAN9, LRP12, TACC1, EDC3, OAS1, TTC9, PRPS1, ITGB4,
SOX9, RAB27B, GALNT10, EHD3, NCOA3, EGLN3, ARHGAP32, CHST15, FKBP8, ZER1, NUMA1, DBP, TIMP3, TLE1, SP2, RARG, MCL1, IFIT1B, TRAFD1, CCNG2, CNPPD1, COPA
